Set: nucleotide-binding oligomerization domain containing signaling pathway
Species: Homo sapiens
Database: Harmonizome dataset GO Biological Process Annotations 2015
Description: Any series of molecular signals generated as a consequence of binding to a nucleotide-binding oligomerization domain containing (NOD) protein. (Gene Ontology, GO_0070423)
Link: http://amigo.geneontology.org/amigo/term/GO:0070423
Set type: biological process

Genes (27):
- TAB1 (TGF-beta activated kinase 1 (MAP3K7) binding protein 1)
- OTULIN (OTU deubiquitinase with linear linkage specificity)
- ITCH (itchy E3 ubiquitin protein ligase)
- MAP2K6 (mitogen-activated protein kinase kinase 6)
- RPS27A (ribosomal protein S27a)
- NFKBIA (NFKB inhibitor alpha)
- UBE2N (ubiquitin conjugating enzyme E2 N)
- CASP8 (caspase 8)
- IRAK1 (interleukin 1 receptor associated kinase 1)
- RIPK2 (receptor interacting serine/threonine kinase 2)
- TNFAIP3 (TNF alpha induced protein 3)
- MAP3K7 (mitogen-activated protein kinase kinase kinase 7)
- TAB2 (TGF-beta activated kinase 1 (MAP3K7) binding protein 2)
- NOD1 (nucleotide binding oligomerization domain containing 1)
- IKBKG (inhibitor of nuclear factor kappa B kinase regulatory subunit gamma)
- IKBKB (inhibitor of nuclear factor kappa B kinase subunit beta)
- NOD2 (nucleotide binding oligomerization domain containing 2)
- UBA52 (ubiquitin A-52 residue ribosomal protein fusion product 1)
- IRAK2 (interleukin 1 receptor associated kinase 2)
- CARD9 (caspase recruitment domain family member 9)
- TAB3 (TGF-beta activated kinase 1 (MAP3K7) binding protein 3)
- UBB (ubiquitin B)
- TRAF6 (TNF receptor associated factor 6)
- UBC (ubiquitin C)
- CYLD (CYLD lysine 63 deubiquitinase)
- RELA (RELA proto-oncogene, NF-kB subunit)
- CHUK (component of inhibitor of nuclear factor kappa B kinase complex)
